Gene list: oocyte meiotic maturation variant WBPhenotype:0000105
Species: Caenorhabditis elegans
Database: WormEnrichr library RNAi Phenotypes WormBase 2018
Set type: genes associated with a phenotype

Genes (9):
dhc-1, oma-2, moe-3, cpb-1, Y47G6A.25, car-1, inx-14, inx-22, oma-1
